GO term: establishment of mitotic sister chromatid cohesion
Species: Drosophila melanogaster
Database: Gene Ontology annotations
Description: The process in which the sister chromatids of a replicated chromosome become joined along the entire length of the chromosome during S phase during a mitotic cell cycle.
Identifier: GO:0034087
Parent terms: is a establishment of sister chromatid cohesion; is a mitotic cell cycle process; part of mitotic sister chromatid cohesion
Aspect: biological process
Evidence codes: IBA biological aspect of ancestor; NAS non-traceable author statement

Genes annotated directly (5):
- SMC1 (Structural maintenance of chromosomes 1): involved in, NAS PMID:19308700
- vtd (verthandi): involved in, NAS PMID:19308700
- Nipped-B (Nipped-B): involved in, IBA
- SA1 (Stromalin 1): involved in, NAS PMID:19308700
- SMC3 (Structural maintenance of chromosomes 3): involved in, NAS PMID:19308700

Complexes and other annotated entities (1):
- Nuclear mitotic cohesin complex: involved in, NAS PMID:19308700
